M16.84 Protein phosphorylation
Homo sapiens, BloodGen3 blood transcription modules

Module aggregate: A5
Method: co-expression across 16 blood transcriptome conditions

Genes (25):
- ABAT (4-aminobutyrate aminotransferase)
- ARHGAP12 (Rho GTPase activating protein 12)
- ARHGEF10 (Rho guanine nucleotide exchange factor 10)
- BTBD3 (BTB domain containing 3)
- C11orf58 (chromosome 11 open reading frame 58)
- CCDC91 (coiled-coil domain containing 91)
- EXOC8 (exocyst complex component 8)
- G2E3 (G2/M-phase specific E3 ubiquitin protein ligase)
- HS2ST1 (heparan sulfate 2-O-sulfotransferase 1)
- KIZ (kizuna centrosomal protein)
- LOC652608 (60S ribosomal protein L6-like)
- LRRC1 (leucine rich repeat containing 1)
- HS.537907
- MINDY2 (MINDY lysine 48 deubiquitinase 2)
- MNAT1 (MNAT1 component of CDK activating kinase)
- NNT (nicotinamide nucleotide transhydrogenase)
- NSUN6 (NOP2/Sun RNA methyltransferase 6)
- ODF2L (outer dense fiber of sperm tails 2 like)
- PPP1R15B (protein phosphatase 1 regulatory subunit 15B)
- PTPN2 (protein tyrosine phosphatase non-receptor type 2)
- RIC8B (RIC8 guanine nucleotide exchange factor B)
- S100PBP (S100P binding protein)
- TMEM70 (transmembrane protein 70)
- ZNF468 (zinc finger protein 468)
- ZNF532 (zinc finger protein 532)
